Factor: ASF1A (anti-silencing function 1A histone chaperone)
Organism: Homo sapiens
Source: GTRD 20.06 (part 1 of 2)
Method: at least one ChIP-seq meta-cluster of the factor in the promoter, -1000 to +100 bp from the transcription start site

Bound genes (4651):
CAMTA1, NWD1, SDAD1, MIOS, SBNO2, RPUSD2, NAA15, USP45, SPATS2, TRIB1, TBC1D22A, CSTPP1, SLC25A19, LOC124904890, TMEM186, ENSG00000261071, C12orf60, BPTF, C5orf63, XPO6, LINC01600, YIPF2, TUBB4B, TRMO, HES1,
ZNF266, ACER3, CHKB-DT, HIF1AN, ZNF225, MIS18A, PARP6, ZNF490, KCTD14, FAM185A, ENSG00000226864, ATP5MK, WNT2B, CNBD2, ENSG00000275646, CSKMT, HOXC10, UBL7, TFE3, DPP8, SERTAD3-AS1, AC004870.2, MTIF2, SNX5, NARS1,
SNRPB, FN1, MIEF1, MRPS30-DT, MAP2K7, ZCCHC10, OGT, ARFGAP1, HINT3, AP003419.3, SLC33A1, AC068473.5, TMEM138, SRD5A1, ENSG00000203709, TUSC1, VPS72, COQ4, MRPL17, DDX60L, NDUFV1, TRIM28, RNF185, NIPSNAP2, AKNAD1,
ANO6, ATXN2, ACOT13, SLC12A6, RPL27, SLCO4A1, PLS3, GOLGA7, GTSE1-DT, DNAI4, BORCS7, ENSG00000237945, TTC9C, SPRED2, ZDHHC24, LINC01886, SND1, LYPD5, STPG1, ENSG00000115239, TSPAN8, SDHC, IGF2BP3, SET, RWDD3,
PTK7, LOC105370024, BRPF1, LINC02709, HTATSF1, TXNRD2, RPS7, HTT, ALG8, IRAG1-AS1, HRH1, PSMD5, ANO8, ZHX1-C8orf76, ENSG00000282836, RPL24, VIPAS39, USP8, CYP51A1, AHCY, ENSG00000255234, LYSMD1, SRGAP2C, LINC02202, ARID1A,
PPM1G, ZNF587, PITPNB, CCDC121, ENSG00000253181, NASP, EIPR1, AL122125.1, IFT54, TCOF1, C8orf82, SNAP23, LRRFIP2, NUP43, CD59, SMIM7, PHF12, TADA1, CNPY2, AP001412.1, ENSG00000227589, PCM1, AC026458.2, HIBCH, TARS2,
AKR1A1, RPS27, AKTIP, LIPA, VGLL4, OPTN, PARD6B, NFE2L2, ENSG00000272772, LINC02412, TTC39B, CLINT1, XPO1, TMUB2, TBL1X, INPP5A, AC025262.1, MCTP1, SANBR, MARS2, SPTBN4, THNSL1, ENSG00000280671, IFI6, GADD45A,
SMIM15, AK3, AKR1B1, ELF2, URM1, CCDC85C, HSD11B1L, PIGO, GGA1, BET1L, ENSG00000264914, CTNNA1, GTF3C3, LOC124903956, BCAS2, MAML1, GALE, RNF166, ENSG00000225506, SPRYD7, TENT4B, MAST2, ABCD3, UQCC1, TIGAR,
GEMIN2, C11orf24, SKA1, PTPN4, HSDL2, HECTD3, BCL3, BAZ1B, DAB1, RBM6, TTLL4, OSTF1, NDUFV2, DCP1A, IL6R, TSPAN17, HDLBP, AMZ2, LOC107984643, ATP6V1F, ATAD1, BLVRB, DOP1B, ODC1, NDEL1,
ENSG00000277108, TTC28-AS1, DGKD, DOT1L, PIM1, BNC2, CEP78, MIR4500HG, DHX33, ZNF19, ATG5, LCA5L, PRKAG2, R3HCC1L, HYAL3, LINC01569, SAMD4B, CIAO1, AKR7A2, CRKL, AXL, NNMT, STARD3NL, LEMD2, VPS13A,
MRPL35, PARS2, ZNF517, H4C3, NDUFV2-AS1, POLR2J4, MED27, SDE2, LAMTOR3, LATS2, CCDC91, AC008438.2, TRMT1, ENSG00000260018, GLUL, CRBN, AC051619.6, HSPA1B, IER5, NXF1, NDFIP2, ENSG00000154874, ZNF81, LMBRD2, ENSG00000272663,
HELB, ENSG00000267552, NUP153, SIDT2, COPS4, PALB2, L3MBTL1, RBFOX2, PDLIM7, LINC02958, GPAT4, ENSG00000230641, ZBTB8A, ENSG00000260778, IQCB1, RNPS1, FLNA, KNL1, DCTN2, SRSF2, ZNF286A, EXD3, MRNIP, RCN2, DCLRE1C,
ANXA2, PPP1R12C, ZSCAN9, SNORA57, CNIH1, AC016027.1, MKNK1, ENSG00000215878, PPM1L, PSPH, KMT2B, ANKLE2, ENSG00000198948, SMARCD2, IKBKG, SETX, EIF4G3, ENSG00000279988, INTS10, SIPA1L1, ENSG00000271380, KLHDC10, AL449266.1, ALDH1A2, PRCP,
TPM3, ENSG00000241456, MT1E, PHC2, PHLPP1, AIFM1, SEPTIN7P2, SIKE1, TM7SF3, SCP2, AUP1, CEP83, ARID4B, AFAP1, CEP120, TMEM256, C11orf98, KPNA4, TMED5, LARS2, TMEM127, DTD2, INO80C, ZNF391, DMAP1,
KATNA1, PLCB4, CNOT2, ZNF787, MED14, CPSF7, FLVCR1-DT, ZCWPW1, PDCD10, DKC1, RNASEH1-DT, PHB1, TOX4, MITD1, PIGF, TMEM63A, UQCC6, OMA1, KDM2A, NT5C3A, CASC3, GFM2, RPS2, PATL1, PAPSS1,
SAP30-DT, KANSL1-AS1, XPO7, ZNF140, INTS13, PPFIA3, LOC105370941, LIN7C, SH3BP4, AC034213.1, PRUNE1, RABGAP1L, PIK3R2, CZIB-DT, SLC25A13, FRG1CP, DOHH, RPL37A, MTR, AL022724.2, TXNRD1-AS1, LINC02899, LRSAM1, SLC66A3, ENSG00000158169,
AC091965.1, ACLY, TRPC4AP, PTMA, BEGAIN, LSM14B, ZNF503-AS2, NFYB, CEP290, SOCS4, DNAH7, DMXL1, LAMTOR5-AS1, RNF13, ENSG00000259827, CCDC25, KIFBP, PCCB, PUS7, ENSG00000275198, AC010319.3, BHLHE40, PPP4R3B-DT, MSI2, SRBD1,
UBQLN4, ENSG00000244619, Z94721.1, MCC, TTC14-DT, AC021016.3, ENSG00000263934, LOC124900270, VRK2, ARNT, MED1, CLEC2D, SLC33A2, SNAPC2, GOT1-DT, PSMD9, IDH1, JMJD1C, CDCA8, CDK11B, MVB12A, TOR1B, ENSG00000258924, ECHDC2, GTF2E2,
RP9P, PTBP2, HILPDA, FMO4, ZNF575, VPS18, LOC102724087, LRRC47, ZNF862, ENSG00000250159, ARHGAP21, FAM32A, DNAJC11, MAD2L1BP, LMNTD1, PINX1, SH3BP5, JRK, TAF3, MAP3K13, KAT14, AC013565.3, PPCDC, SS18L2, MYO9A,
MEPCE, SNHG29, ICE2, AARSD1, MIR320A, DIAPH1, EIF4E, ENSG00000245552, MORN5, TMTC3, FLYWCH2, NHP2, ENSG00000260233, SNHG20, NELFE, PRIMPOL, LINC02172, SNX19, NMRAL1, CARD10, MAGOH-DT, AC012313.9, SLC2A1-DT, SDCCAG8, METTL6,
CDC42, RMC1, CEP128, ZGRF1, PGD, LRRC23, CDKL5, AASDH, C6orf47, CBFA2T2, GORAB, TRIM41, USP42, TCERG1, EPB41L4A, CCDC159, PDSS2, DDX51, MBNL1, MAP4K5, G3BP2, SMIM14, AC015849.2, ZNF112, PKD1,
ZNF473, SOWAHC, MGME1, ACTB, DDA1, TNS2, RPS15P2, ENSG00000273184, GABPA, SNRPE, CARS2, NEU1, AC008686.1, SLC38A4-AS1, ENSG00000260572, BTN2A3P, TMEM135, PAX8-AS1, LOC105376060, ENSG00000267432, RASAL2, AGO3, GPRC5A, CFL1, ENSG00000249069,
SLC9A1, CSNK1E, EOLA2, GPR146, DKK2, AQP5-AS1, ENSG00000273249, AVPI1, ENSG00000277602, ENSG00000269921, BKGD, ITPR2, ENSG00000251445, HSF2, OTULIN, MRPL46, RHOC, ENSG00000269145, CTDP1, ENSG00000271784, AC012065.1, FLII, RCC1, RAB6A, DGKE,
THADA, ATXN1L, FLVCR1, RN7SL570P, OGFOD2, FAM133GP, ZNF195, AC079305.1, EID2B, GMPPA, ENSG00000273299, MRPS5, TMEM237, ENSG00000228274, CAGE1, CBLN3, LINC03009, SNHG28, CDC25A, RALGAPA2, COL16A1, KLRK1, SMC5, CP, ENSG00000260526,
RANBP1, ZNF823, TRPM7, EHD1, NPR3, ANKRD18B, ENSG00000237753, YARS2, ENSG00000224043, NKRF, KIF20A, MTRES1, ZNHIT2, LNCBRM, PSME3, PPARD, GAA, RPS12, ASF1A, PRKAB1, YTHDF1, MICOS13, BCAP29, ENSG00000215154, GPATCH8,
DAZAP1, RNPEP, ZNF780A, ENSG00000206417, HOXA5, RGS20, KCTD3, INO80B-WBP1, UBXN4, SLC44A1, TXNL4B, SLC60A2-DT, ASB16-AS1, PEX3, TDG, EGLN3, RPS2P46, AC022364.1, ZMYM4, NOB1, EFNA4-EFNA3, EEF1G, ENSG00000141979, SRRM1, CCDC86,
TMEM30A-DT, ENSG00000232504, ELL, CLTB, BBS1, RXFP1, ENSG00000258711, ENSG00000259238, SIRAL2, BSCL2, PHF20L1, SUGT1, DOCK7-DT, APPL1, TTLL12, SKAP2, FKTN-AS1, STK38L, IL10RB, KIAA2012, SYAP1, MC1R, CLDN1, VPS26C, ZC3HAV1,
CDK5RAP2, ENSG00000256028, PDE4D, COG8, ENSG00000188223, ENSG00000278013, VHL, LOC101928093, AC002310.4, ANKRD16, WDR5, RARS1, B4GALT4, ZBTB47, HBP1, RAD51C, NR2F2-AS1, SLEAR, DPF2, ANKZF1, ANKRD23, PHKG2, ENSG00000203546, CROCCP2, CEP250,
COX8A, UBE2V1, PPM1N, KDM1A, ZRANB3, AC011466.1, PSMD2, HNRNPUL2-BSCL2, PCLAF, SEMA3B, PSMC4, SNAPC4, FDFT1, CILK1, SEPSECS, CIAPIN1, H3C7, TOMM22, TUBD1, PSMB6, BUB1, MIX23, AL139286.2, RTN2, RNF135,
TEAD1, LOC101928893, ENSG00000258915, PACC1, TRAF3IP2-AS1, TTC23, GCN1, NLN, CHCHD2, PAIP2, TK1, INTU, SETDB1, PUM3, WDR70, AL590787.1, TIPRL, CIPC, KRAS, TLR6, PRRG2, BOD1, LMAN2, IREB2, BANP,
AL139412.1, ZNF219, LRRK1, NSUN4, ANKRD13C-DT, BMERB1, ENSG00000219993, NDUFS5, ENSG00000203441, NCSTN, MIB1, BRMS1, CCNJL, NAA50, CPEB4, PIK3R1, RAD52, C9orf163, DPYD, SENP8, MADCAM1, LINC01623, KTN1, RAB14, TBP,
USF1, RNU6-117P, CUL3, ENSG00000279320, MAP3K5, PRDM4, VPS11, ZNF184, PHACTR4, ENSG00000229947, AQR, EEPD1, MRFAP1, PDXDC1, PTRH2, SLC20A1, ANXA2R, METAP2, DNAJC25, TRGV9, SPPL2B, AL359710.1, ARPIN, PDCD2, KIF22,
CDCA3, HAUS3, MORN1, H4C12, CHAMP1, RHOA, OSER1, AP2M1, SHPK, ABCA17P, BRCA1, PREPL, PPP1R14B, SLC38A2, PTPRD-DT, CCDC127, ENSG00000273345, ZCCHC8, VCPKMT, IK, UHRF2, C1QBP, STAT1, ENSG00000271741, AC005332.1,
PIP4K2B, KGD4, SRP54, IFT122, PLD3, SKIC2, KRI1, HSPH1, AHCYL1, GAS1, AC008875.1, PRPF39-DT, RPP14, AC027682.4, MRPS27, FAU, CZIB, RNA5SP283, ENSG00000280215, IGFLR1, RC3H2, NABP2, ZUP1, SYT1, IQCE,
ZNF283, ITPRIPL2, CFLAR-AS1, ENSG00000269533, AC004771.3, DCK, ENSG00000250222, GPI, PUF60, NAGK, AC138207.4, UTP14A, TRIM24, CEP104, FEM1A, BARD1, LINC02987, SP4, PMEPA1, SLC35G1, CIMIP6, STIM2-AS1, TFRC, SUMF2, NAA35,
SNCA, MYO19, CBX8, EIF3J-DT, AP000864.1, NCAPG2, TMEM52, ENSG00000279576, CRIPT, HEXIM2, LOC124902769, HNRNPA2B1, ENSG00000261147, PPP1R37, H3C4, ENSG00000177337, ZNF24, HMG20B, RELA, RN7SKP114, VAMP8, FTCDNL1, LOC388282, CTSC, MDM2,
USP4, LYRM7, ACTN1, AGGF1, NIT1, PYM1, MMS19, GCC1, MAD1L1, HIGD1A, TAF5, PAFAH2, FDX1, HEBP1, LOC105370532, KRT17, SYT11, ZMYND8, TMEM102, RMDN3, STK25, REXO1, PLCD4, STARD9, SUV39H2,
ENSG00000256206, PTPRD, PRRC2A, TRIP4, AAAS, PMVK, DANCR, FOSL1, CALD1, PLXDC1, DCAKD, ZNF764, ZNF791, LINC01409, PPP1CB, AC145285.3, ENSG00000272752, SIL1, SUCLA2-AS1, MIR6781, IZUMO4, MYORG, UNC13B, SF3A1, CPAP,
ARHGAP4, TRPC1, COX6A1, USP31, MACF1, ENSG00000251131, RPL5, GOPC, ZNF512, TSC22D1, TBC1D1, BCDIN3D-AS1, MCRS1, SRSF9, CCNL1, KIF23-AS1, CDKN2D, ZNF692-DT, LTA4H, RAB2B, TSPAN12, SLC19A2, SNORA24, APLP2, MYO1C,
MON1A, FZD1, ZC3H7B, POLRMT, MIR942, PTPA, MTCH2, FJX1, RORA-AS1, WDFY1, ENSG00000177738, GTF2A1, ECPAS, CTDNEP1, ZFP91, LNCATV, A2M-AS1, CAT, COX4I1, GIPC1, ENSG00000133808, TGFBR3, ITGA9-AS1, FAAP100, VTRNA1-3,
EEF2KMT, RDH11, ZNF213, EAF2, RICTOR, PDCD2L, ARPC5, POLN, SYNPO2, PRKCE, ZNF688, AC008676.1, CHD8, PLCXD2, MSLN, POLA1, FAAP24, POLG-DT, PTPN21, CCNT2, EXOSC1, PWP1, LOC124904522, PLEKHA1, YOD1,
CTU2, ZNF350, CNDP2, CRTAP, ZNF697, WASHC4, MYL6B, NOP10, KCNAB2, RBM15B, ENSG00000258790, PRORP, DDX46, TET2, ZNF25-DT, KIAA1586, ALG5, WDR33, BST2, XPNPEP1, ADAMTS15, CCDC88A, RTF2, FARP2, DCUN1D4,
ENSG00000283224, MIR3621, RTEL1-TNFRSF6B, HDGFL2, LIN37, ENSG00000246250, CSGALNACT1, POLR3H, PHAX, NEDD4, ASPH, ENSG00000250362, EP300, PLEC, WWC2, RPS6KB2, ARHGEF39, ANO3, RARS2, ZNF500, RAP1A, AC022509.4, QTGAL, SAMD9, WRNIP1,
MEGF6, CDC27, SRGAP2, KCNK1, IRAK1BP1, MLH3, CLASP1, YBX3, TCFL5, ENSG00000251537, TIMM50, FAM174B, NOL9, CSTF2, METTL3, IER5L, SUPT5H, ATXN2L, EFNB2, NOL7, VTRNA2-1, ENSG00000258503, ANKRD10, RLF, ENSG00000278144,
RIGI, ERCC1, PDZD8, VPS35L, ECI1, LTBP4, BNIP3L, SUMO2, MIR4515, MPC1, TRAPPC3, HPS6, MIR4449, ALDH5A1, DEDD, RPTOR, GARNL3, CAPS2, ENSG00000227775, BORCS5, ENSG00000238279, ENSG00000272205, C1orf105, SNORD101, KCNIP2-AS1,
HIF1A, RIC8A, RSBN1, TNFRSF10B, TMTC2, PFKFB4, RABGAP1L-DT, ISLR2, PCID2, GRB2, DNAJB4, WDFY2, ZBTB1, YTHDF2, ENSG00000255439, RNF149, CBR4, AL139288.1, ENSG00000152926, LOC100288637, TAOK2, SFT2D3, ZCCHC9, MEGF8, CDKAL1,
SGTA, ARID2, SIRT6, RFC2, RN7SL299P, TNKS2, MINDY1, ACD, POLR3D, ASNSD1, STKLD1, ENSG00000266304, WDR55, ARMH4, ZC3H10, TSEN2, WDR81, TRIP11, MCF2L, SCARNA2, GEMIN6, LSM6, ENSG00000251151, RAD1, ENSG00000231294,
CFAP210, DYNC2I1, WFDC21P, PAK1, RFX5, ARL4A, RNU5E-4P, DIABLO, MRPL49, PTPN12, TMEM107, CLPX, TOP1, SUCLA2, DYRK1A, MDN1, ENSG00000248996, POC1A, BTG1, LINC02453, PTCD1, TFPI2, OTUD3, ELP5, EXOG,
TMEM62, CDK5, RP2, SLC39A13, MIR3180-5, SH3RF2, ENSG00000280042, SAE1, GNPDA2, AL355472.2, AL136172.1, CDK13, CPD, MIR4453HG, WWTR1, ABCF2, RNU6-2, TSKU, LINC01970, ENSG00000140650, FOXP1, ENSG00000255339, MOSPD2, ANKRD28, SYNE1,
C1orf159, TMEM259, TMEM41B, LAMTOR1, MAP1LC3B2, TMCC1-DT, RPP38, ITFG2-AS1, ENSG00000254929, BICD2, CAB39L, EIF4G1, ZYG11A, GGNBP2, MKRN2, LUC7L2, PNPLA6, DHX30, VSIR, AC118754.2, RGS2, CEP170, ZNF503-AS1, PTCD3, SLC10A7,
VARS2, PGAM1, PSMA5, NUP37, NMT1, MRPS28, IFRD2, LIMA1, HTRA2, ENSG00000261717, KBTBD6, ENSG00000186301, SLC25A12, SNHG3, GTF3C2, TRIM69, EPRS1, PUS7L, CDC50A, INTS9, CAMK4, UCHL5, GCSH, EMG1-1, ENSG00000260774,
NDUFA3, ANXA11, HEATR5A, MTMR2, ENSG00000111671, AC009806.1, KDM3B, TRUB2, NUDT19, HNRNPA3, MRPL54, UBAC1, SERPINI1, RANBP2, ZNF341, ATP6V1G1, RPP25L, AC008738.1, ZFAND1, MIR4470, EIF4E2, NET1, ATP5PF, DAPK3, FLNC-AS1,
CLCN3, LPXN, NICN1, ENSG00000254699, SPATA2L, RNF113A, TFDP1, SEMA6C, SMG1P3, ZNF865, CASC11, UBP1, AC018653.1, LRRC51, ENSG00000253330, ENSG00000279407, UBA52, POLR3E, TCEANC2, LRRC27, SPTAN1, AC005332.4, ENSG00000267120, MDM4, CCAR1,
ENSG00000214439, GTF3C2-AS2, GNAI2, RPL35AP17, ZDHHC16, AL137802.2, ZNF213-AS1, ENSG00000267228, NDUFA6, STX10, GOT1, PPFIA4, CREB3L2-AS1, ENSG00000233396, FASTKD3, CAPZA1, SIX5, AP1M1, TAGAP-AS1, MRPL3, PCBP2, ENSG00000266824, PDHA1, CNTLN, CNST,
PEX10, PPIL1, POLD3, AC020978.4, CCT5, ENSG00000164053, RPL37A-DT, DUSP8, CCN1, ENSG00000204860, CDK11A, FAM193A, AC128709.1, EFNA5, SEMA4F, DAP, COIL, FAM220A, AC254633.1, UBXN2A, NRDE2, PGAP2, ZNF136, GALT, ZNF580,
LIPT2, ENSG00000259060, FKBP4, GAS7, AC017048.3, ENSG00000269388, GBE1, ZFP36, AC084018.1, CASP3, PPP6C, TMEM144, TMEM39A, TAF1D, BLOC1S6, ENSG00000233825, TNFAIP1, NIPBL, ASNS, PIWIL4, RNASEH1, AC053503.5, CTSB, CLU, FOCAD-AS1,
CSE1L-DT, MTF2, IRS2, AIMP2, C17orf75, HARS2, AP3S2, EIF3J, KBTBD6-DT, UBE2Q1, SLC35A4, KIAA0930, RNF138P2, NAV2, FAM86HP, ITPR1-DT, ENSG00000225979, YWHAB, TMCO6, ZNF3, AP001107.5, ENSG00000256100, BCL2L1, AC105137.2, AC093249.2,
CCDC150, ENSG00000159216, DDX18, RAD51B, NDUFV1-DT, P4HA3, NOPCHAP1, ENSG00000224436, FUNDC1, MTMR12, AP001107.3, DHTKD1, RPL34-DT, RPS15, PLEKHG2, DIRC3, LINC01411, RNF38, ZNF224, MIR99AHG, ENSG00000119812, ENSG00000255835, GVQW3, HEATR1, ENSG00000270562,
CUL7, RHOBTB2, RAET1L, ZBED11, KIF2A, PARP3, EIF3F, FDXR, FBXO24, TUBGCP5, CCT8, GPT2, PPM1K, TEX14, RNU6-1, EMC1-AS1, VPS33A, PHF21A, FADS1, MATCAP2, PRDX1, ENAH, THBS3-AS1, EIF3G, AL023881.1,
PFKM, MICAL2, LIX1L, CMC1, CHRAC1, COG3, TMEM126B, DHX15, ZNF76, STAG3L5P, KIF23, LINC00910, CCDC33, UBTD1, PPP1R9A-AS1, PLPP6, RND2, EBLN3P, RAET1G, COG1, MRTFA, METAP1, ENSG00000270149, ENSG00000272556, PER3,
TAGLN2, DUSP12, LIMD1, LINC02831, TRIM16, CPLANE2, SMAD5, MAN2A2, ENSG00000258982, ERCC6L2-AS1, MYO10, ZBTB43, CCHCR1, NCAPH2, OLA1, GFM1, KANSL1, CNEP1R1, ARHGAP24, ENSG00000280890, SLC49A3, HNRNPR, ZNF436, ZDHHC9, ZNF30,
POU2F1, MAGI1, MIR5696, NSUN6, AKAP6, C5orf15, HSPB6, PCF11, ACTR1B, TAF15, TTC23L, CASP2, ZNF230-DT, LUCAT1, KANTR, PPP2R3C, C15orf40, AC104662.2, FANCG, IFT38, ENSG00000256950, FAM8A1, ARID4A, RSBN1L, EIF3B,
WHR1, BRD3, TUBA4A, LINC03011, Z99572.1, SBDS, ADPRHL1, CIAO3, TMEM216, NACA, MAN2A1, RPL29, PALMD, SURF4, ENSG00000237864, FTO, RPL22L1, CYLD, GNG11, SNX1, MTCO3P12, S100A10, SHROOM3, ZNF396, ENSG00000274259,
NGLY1, ARFIP2, DESI2, HIRA, TMEM87A, AC010761.6, SRRT, CCR10, ALDH1B1, KNTC1, IER2, H2BC9, TOR1AIP2, PTPN14, MAX, UPF3B, IMPA1, TUBG2, MEX3B, CRELD2, SMTN, PPP2R5E, ENSG00000255073, MIR4425, EMG1,
NUFIP2, BBS4, PHF23, HSPB8, ENSG00000227036, SNCG, PPP6R2, DCTN1, AL603840.1, ENSG00000224032, LSM2, ENTPD3-AS1, DDX59-AS1, TMEM116, PHF14, WDR89, SNORD27, RPP40, ZNF692, POLR1H, STARD13, DCTPP1, KRT80, MAT2A, SSB,
NUTM1, MOB4, BLTP1, ZNF668, ZNF367, TNKS2-DT, DNPEP, OTUD6B, NRBP1, VPS51, GSTA4, APBB3, HCG25, B4GALT5, MTHFR, ZC3H11A, CHD9, SOCS3, SLC25A32, RPL13P5, STAT2, GREM2, KANSL1L, PIAS1, RBMS3,
SLC9A8, RPSAP65, INPPL1, SAT1-DT, AC126763.1, AZI2, MAGOH, STK17B, POLR1G, MST1, LOC101927661, RAF1, FABP3, ENSG00000260608, CALM1, ERCC6L2, ZNF554, SCRIB, RPS13, DMTF1, UGCG, CRLF3, TROAP, LOC101927702, MCEE,
ZBTB5, TPRG1, CCM2, FAM86EP, SLTM, AKT2, RAD51AP1, CHAC2, MYCBP, CPNE1, GPS2, AC016257.1, CD55, SLC9A3-OT1, LOC124900414, PXDN, FSIP1, SMARCD1, DRG1, ZNF302, CMC2, AC020922.4, USP39, NCDN, GARS1,
ENSG00000204060, MRPS14, CDCA5, LNCOC1, PPP2R5B, OXSM, RNF123, TTC4, ENSG00000257065, MOCS2-DT, PPP1R3D, EIF1B, EIF2B5, LINC01273, AC106028.2, ENSG00000283208, TAS1R1, AC079305.3, LINC02532, TCF7L2, Y_RNA, ENSG00000253695, PEX5, MXI1, METTL21A,
FSCN2, DNAJB1, SOX9, NAPEPLD, ENSG00000233203, PHF1, KCNJ2, UBL7-DT, PMS2P3, NF1, SGK1, FALEC, PAK4, COPS7A, NEK1, EMP3, BRWD3, ENSG00000151327, VRK3, CAPN12, ACTMAP, AC125494.1, TRIM11, POLD4, KRT8,
MCCC2, DHRS4L2, RPL23A, WWC2-AS2, CNPY3, ENSG00000237352, ENPP3, SF1, EMP1, ANAPC2, PIGK, CSTF1, PJVK, TPR, SELENOH, TXNDC11, GAS1RR, POFUT1, B4GAT1, GPHN, EAF1, NIF3L1, S100A4, PRPF4, HACE1,
AC090844.2, ING5, CHKB, TSPYL1, UBXN7, GTF2A2, PFAS, NT5E, INPP5F, PGAP4, ENSG00000260352, SAT1, ENSG00000261242, TNFRSF21, AP005264.1, PFKFB3-AS1, ZNF143-AS1, ELMOD3, EDC3, PCSK9, AL022313.2, POLR3C, CNIH4, KCTD6, RPL12,
ENSG00000111780, ATG9A, RPS3A, HMGXB3, FBXW5, RBL1, ITGB5, SPATA20, TRIO, ENSG00000231909, ENSG00000277653, EGLN2, IQCH, RBM19, SIGMAR1, ENSG00000250629, BSDC1, AC011891.2, VMAC, MISFA, PTDSS2, BMF, ZFTRAF1, ZBTB48, SHROOM1,
VPS4B, ID3, HMOX2, RIMKLB, YAP1, USP38-DT, GALM, RSL24D1, RPSA, CHSY1, SLC7A6OS, MIR3181, PTK6, RNASE11, ENSG00000277460, CEP95, TSN, JUND, BTBD1, NKIRAS2, TRMT2A, MLF2, ENSG00000228350, STRN, PRPF8,
OCIAD1, SIRT1, CISH, ZNF646, ARIH1, CCDC12, LDHB, GDE1, FOSB, ARHGAP18, RNVU1-27, HNRNPLL, ZNF653, SPINK6, ENSG00000237854, SHISA5, SPCS3, AC025437.5, ENSG00000253917, TRIOBP, PFKFB3, ENSG00000120341, SNHG17, THOC5, NAT10,
H3C10, ENSG00000224505, KLF6, OGA, NDUFA2, ZNF785, DAPP1, CDC37L1-DT, POLR2C, SH2B1, CNOT6, TTC23L-AS1, SNHG21, POLR1HASP, TMEM33, CLTA, UBAP2, NOP14, UQCRBP2, PPP1R21, IER3IP1, PIGU, SSR1, OBSCN-AS1, CCDC171,
DROSHA, STMN1, SLC2A1, CHEK2, COG2, LINC00513, ATP2B1, DHRS4-AS1, COX5B, WEE2-AS1, TECPR2, LRIG2, AL669970.2, POLDIP3, CCNH, H4C1, PSMA3-AS1, EIF2AK4, C8G, ARHGAP11B-DT, SIN3A, PPM1K-DT, RBM45, AL358933.1, AC010504.1,
ENSG00000261420, EML2, PGRMC2, LIN9, GFER, C16orf95-DT, AASS, SBDSP1, ILF3, GPR107, FGFR1OP2, PSMD4, CFAP20DC, SCLT1, AP4E1, MRPL50, PKM, RAB18, ENSG00000267395, GLI4, ENSG00000240050, GAR1, PPP1R13L, LINC00853, CSRNP1,
AC010761.5, HAPLN1, BLOC1S4, SAR1B, INO80B, SPOCD1, LOC124903031, MRPL19, ENSG00000279259, TMEM245, TBCC, PDCL3, NDUFA6-DT, HSPB2-C11orf52, PML, RPGRIP1L, SF3B2, COPG1, STAG1-DT, SMIM10L1, TLE4, ABHD18, RAB10, ZFAND6, FUCA1,
COX5A, ATP5PO, NOX5, PIGG, NKTR, NADK, ZNF251, HDAC4-AS1, HIBADH, TRAPPC8, PEX26, CCL2, FMC1-LUC7L2, MIR1245B, MYO1G, SLC30A5, ATP6V1A, MRPL20-AS1, JPH2, P4HA1, AC002310.2, RRAS, ZBTB9, RAB5C, NUP58,
AFMID, ADSS2, PTGR1, PEX16, PRXL2B, SNHG8, AL138885.2, AD000671.3, ZNF180, LSM10, MBD2, SP110, ZNF41, ABHD2, SMIM14-DT, DNM1, ZHX1, LINC00466, TAF6L, PKD2L2, ZBTB4, ARFGAP2, SH3BGR, LOC124904634, PRDM9,
ANAPC5, EXOC1, FHIP1A, FMC1, PSMC2, ZBTB35, ENSG00000259577, EPHA2, XRRA1, RPL37, HCG20, DNAJC17, EOLA2-DT, ERV3-1, CHD2, ENSG00000259784, POLG, HECTD2, ADPGK, LRRTM4-AS1, BLOC1S5, DYNC2LI1, FHIP1B, CPS1, MIR3928,
PKD1P6, AKAP8, EEIG2, ZDHHC5, CCDC190, EFNA4, EMC4, ENSG00000260170, PPP6R1, RN7SL346P, DTWD2, AC007250.1, ZHX3, UQCRC1, SAR1A, MAML2, HDIP1, ZKSCAN3, WBP11, VPS8, NDUFB10, ENSG00000268790, SYNJ2BP-COX16, CCDC77, ATPAF2,
WDR93, KIF21A, TRD-AS1, ENSG00000254762, RPSAP31, NDUFA8, WDR25, CCDC3, P3H1, AP1AR, CHEK1, SNAPC3, PPIL3, KLHDC3, ENSG00000271849, TIMM10B, ALG6, MRPL2, ZNF510, CTCF, NDUFS1, CDC26, FBXO15, ALAS1, ATP8B1-AS1,
ENSG00000282827, RNF34, MIR1915, POP7, ENSG00000267737, ATXN10, GIGYF2, ATOX1, ZNF225-AS1, RALGAPB, YTHDC2, FOSL2, STAG1, ICAM5, MAD2L1, LSM5, SH2D6, CHTOP, JAK2, DHPS, ENSG00000262481, ALG10B, PRIM2, CWC25, SMG1,
DHRS13, CAP1, MBTD1, USPL1, KCNN4, MSL2, SAXO2, CCDC192, AC090791.1, NR6A1, LINC01978, PET117, JADE1, PNRC1-DT, ENSG00000254732, LOC124901405, ALG10, TOP6BL, ENSG00000229715, ENSG00000280186, MAP2K1, NOSTRIN, RAB20, ILF3-DT, AC097372.1,
PLRG1, MIDEAS, DGKA, CLEC16A, TOGARAM1, METTL17, PPOX, WDHD1, IMMT, ZNF174, MEA1, WDR59, PCMTD2, LIG4, MRPS25, ATP5F1D, RAPGEF4, WDR82, ENSG00000258082, DIMT1, POGK, MEX3C, ANGPTL6, AL512625.2, MOCS2,
TMED7-TICAM2, ZNF652, LMTK2, U47924.2, AP001437.1, SLC7A11, RNF20, PIERCE2, BTBD7, KAZALD1, PPP4R3A, PSMB5, KSR1, HAUS5, EAPP, CLDN12, MCTS1, ENSG00000260498, ENSG00000278863, SLF1, ENSG00000213160, AC010761.2, PPIP5K2, ENSG00000267740, MBTPS1,
RFX2, RAB7A, RRAGB, SLC19A3, ENSG00000215447, USP40, PCCA, SYNE4, LINC02098, TOGARAM2, GGA3, HILPDA-AS1, H1-2, SPEN, MAT2B, CEP112, CLCC1, C1orf35, ENSG00000234784, BBS10, CYP51A1-AS1, RPL4P6, IGSF8, CDC7, LINC03143,
ABR, GPKOW, ENSG00000256514, LPIN2, GADD45B, SLC25A16, ZNF235, CORO1C, POLD1, SAMD8, RPS5P5, ENSG00000163156, ENSG00000272273, TSKU-AS1, ZNF503, DTWD1, UTP25, PLEKHA3, MGC27382, SYCE3, ATN1, ALS2, UBR2, FST, CEPT1,
ST20-MTHFS, RNF138, SLC3A2, AL139099.4, SUPT16H, SRP68, RNF169, SNORD54, FBXL5, KPNA6, RPL7AP47, SEC61G-DT, ZCCHC24, CFAP70, NSL1, LINC02166, SMIM2-AS1, ENSG00000272523, TJP1, GTSE1, MIR22HG, TGFBR2, ZNF354B, CSTBP1, LRRC40,
GPNMB, HDAC4, ENSG00000255136, SSBP4, ZSCAN32, FAM86C1P, HSPA2-AS1, EXOSC3, PANK3, IPPK, TP53RK, RIOX1, DYNLL1, CKMT2-AS1, ITGB8, SF3A3, RTEL1, IDH3B, ACOX1, CARD8, GSS, ACOT9, CTNS, ITPR1, YAE1,
TLR5, LINC01013, ENSG00000276089, ATF7IP, ENSG00000144785, DEDD2, DNAJA3, SPAG4, ZNF292, S100PBP, PPP1R12B, APC, RPS6P17, ENSG00000240875, SLC60A2, ENSG00000253390, AAR2, WDR12, SGMS1, MIR181A2HG, WNT11, BRD2, ENSG00000255513, CUTC, DNAJC14
